nuclear-transcribed mRNA catabolic process, non-stop decay
Danio rerio, Gene Ontology annotations

The chemical reactions and pathways resulting in the breakdown of the transcript body of a nuclear-transcribed mRNA that is lacking a stop codon.

Identifier: GO:0070481
Synonyms: non-stop decay; non-stop mRNA decay; nonstop mRNA decay; nuclear-transcribed mRNA breakdown, non-stop decay; nuclear-transcribed mRNA catabolism, non-stop decay; nuclear-transcribed mRNA degradation, non-stop decay
Parent terms: is a nuclear-transcribed mRNA catabolic process
Aspect: biological process
Evidence codes: IBA biological aspect of ancestor; IEA electronic annotation

Genes annotated directly (2):
- exosc1 (exosome component 1): involved in, IBA
- pelo (pelota mRNA surveillance and ribosome rescue factor): involved in, IEA
